organelle inheritance (GO:0048308)
Saccharomyces cerevisiae, YeastEnrichr library GO Biological Process 2018

Set type: genes annotated to a Gene Ontology biological process

Genes (60):
- VAC17 (Vac17p)
- MYO2 (myosin 2)
- PEX3 (Pex3p)
- YOP1 (Yop1p)
- MDM20 (Mdm20p)
- VPS45 (Vps45p)
- YPT11 (Rab family GTPase YPT11)
- PEP7 (phosphatidylinositol-3-phosphate binding protein)
- GEM1 (ERMES complex Ca(2+)-binding regulatory GTPase GEM1)
- NAT3 (peptide alpha-N-acetyltransferase complex B subunit NAT3)
- ARC35 (Arc35p)
- CLA4 (serine/threonine protein kinase CLA4)
- ICE2 (Ice2p)
- MDM1 (Mdm1p)
- BUL1 (ubiquitin-ubiquitin ligase BUL1)
- TRX1 (thioredoxin TRX1)
- ARC18 (Arc18p)
- ARC19 (Arc19p)
- PHB2 (prohibitin subunit PHB2)
- SWA2 (auxilin-like protein SWA2)
- RET2 (coatomer subunit delta)
- SHE3 (She3p)
- ARP3 (actin-related protein 3)
- MMR1 (Mmr1p)
- VPS15 (ubiquitin-binding serine/threonine protein kinase VPS15)
- SEC3 (GTP-Rho binding exocyst subunit SEC3)
- PEP12 (SNAP receptor PEP12)
- STE20 (mitogen-activated protein kinase kinase kinase kinase STE20)
- TPM2 (tropomyosin TPM2)
- PHB1 (prohibitin subunit PHB1)
- SEC8 (exocyst subunit SEC8)
- DNM1 (dynamin-related GTPase DNM1)
- ACT1 (actin)
- VPS3 (CORVET complex subunit VPS3)
- MYO4 (myosin 4)
- PTC1 (type 2C protein phosphatase PTC1)
- ABF2 (DNA-binding protein ABF2)
- MDM31 (Mdm31p)
- SEY1 (dynamin-like GTPase SEY1)
- INP1 (Inp1p)
- VPS21 (Rab family GTPase VPS21)
- MDM12 (ERMES complex subunit MDM12)
- NUM1 (Num1p)
- YPT7 (Rab family GTPase YPT7)
- SCS2 (phosphatidylinositol-binding protein SCS2)
- ARC15 (Arc15p)
- TPM1 (tropomyosin TPM1)
- ARP2 (actin-related protein 2)
- TRX2 (thioredoxin TRX2)
- MDM32 (Mdm32p)
- MDM36 (Mdm36p)
- VAC8 (protein anchor VAC8)
- SEC5 (exocyst subunit SEC5)
- VPS9 (guanine nucleotide exchange factor VPS9)
- INP2 (Inp2p)
- RTN2 (Rtn2p)
- PEX19 (Pex19p)
- OLE1 (stearoyl-CoA 9-desaturase)
- ADY3 (Ady3p)
- RTN1 (Rtn1p)
